Structure: ABarpaaapp
Species: Caenorhabditis elegans
Database: WormBase anatomy annotations
Description: embryonic cell
Identifier: WBbt:0006304
Parent terms: is a apoptotic cell; is a embryonic cell

Genes expressed here (4):
- egl-18 (Putative transcription factor egl-18): WBPaper00004833
- fkh-4 (Forkhead box protein fkh-4): WBPaper00040986
- hcp-3 (Histone H3-like centromeric protein hcp-3): uncertain, WBPaper00005281
- elt-6 (Transcription factor elt-6): WBPaper00004833
